microRNA set: positive regulation of sister chromatid cohesion (GO:0045876)
Species: Mus musculus
Database: miEAA, GO Annotations indirect mature

microRNAs (1):
mmu-miR-297a-5p
